uracil transmembrane transporter activity
Gallus gallus, Gene Ontology annotations

Enables the transfer of uracil, 2,4-dioxopyrimidine, from one side of a membrane to the other.

Identifier: GO:0015210
Parent terms: is a pyrimidine nucleobase transmembrane transporter activity
Aspect: molecular function
Evidence codes: IEA electronic annotation

Genes annotated directly (2):
- SLC29A1 (solute carrier family 29 member 1): enables, IEA
- SLC29A3 (solute carrier family 29 member 3): enables, IEA
